# PMC8544821-DataSheet 11.xlsx-Mp Up-regulated 388-Geneid

Organism: Homo sapiens
Source: Enrichr library Rummagene signatures
Set type: gene sets mined from supplementary tables of open-access papers
Resource: https://rummagene.com/

Labelled up (372):
WAS, SLC25A34, CH25H, HID1, ARL14, HTR1F, TSPOAP1, HSF4, TEKT3, FNDC7, GPR158, STEAP1, CLCN1, TRIM50, ANGPTL1, NUSAP1, TMEM221, MMP10, CHST8, RNF43, SYNE4, TAS2R36, LRRC69, COL6A3, AGT,
TEX55, ZNF541, CACNG5, ANKRD24, TTC39A, FBXO47, HGD, INHBC, OR2A7, DHRS9, FGF8, CXCL1, MYADML2, SERPINB13, CTAGE8, MIA2, ARMC3, CDC42EP2, CERS4, FAM78A, KCND1, SLC25A18, CFHR3, GLRA3, PCDHB4,
PRSS3P2, CYP1B1, CHODL, CTAGE15, PRSS1, SRCIN1, PLCXD3, SP7, SLC16A8, NR5A2, XAF1, ABCG4, SYT4, PZP, FBXW10B, POU5F1B, NRROS, UGT1A8, IGFALS, RANBP3L, DLGAP3, SLCO2B1, CLCNKA, PKNOX2, SELPLG,
ST6GALNAC2, SMIM5, CXXC4, TAL2, CLEC18A, ADGRF1, GDF10, CLEC18C, SCUBE1, SCN8A, TM4SF20, ZAP70, CHST9, BCL2A1, SLC2A9, EHF, RAET1E, AKNAD1, GSG1L2, HTR6, MUSK, IGDCC4, TAS2R31, RHPN1, SLC38A3,
RAPGEF4, TAS2R45, RNF31, CTAGE1, SPATA25, C4B, PCDHA9, KEL, EIF4EBP3, EGF, FRK, OR52H1, PTP4A1, OR52J3, IL34, CCR3, TSPAN18, PILRB, CDH8, GDF5, CTAGE9, GLRA1, ECT2L, ACHE, KIF26B,
SERPINB4, GRM2, PI15, SLC10A1, IL1B, PRSS3, TFCP2L1, GRPR, AKR1B15, DMRT1, JMJD7-PLA2G4B, GHR, PLEKHG1, RBFOX3, CFB, ADPRH, ATRNL1, NPY4R, TRIM10, DDX47, CD79A, ANKRD34B, DCHS2, GRIK1, CTCFL,
HOXA2, ZCCHC18, MEDAG, GIPR, ALPI, HOXC12, CHRNB4, PCDHB12, RAET1L, ZCCHC12, OPRK1, VAX2, MLXIPL, GRAMD2A, RUNX1T1, DNAI3, UGT1A10, GPR141, PRSS2, MCF2, ACOX2, KRT6C, CHRNB2, SLC25A51, ATP10B,
STARD6, SDR16C5, ADGRF4, TBX22, NALF1, DOCK8, WDR88, CDKL2, RAB25, LHX8, IL17B, HRH4, HLA-DMB, LRRN3, C1QL3, CLEC18B, MASP1, TAS2R50, PIK3AP1, POU5F2, GAL3ST2, FTCD, MAP10, EVC2, SGPP2,
TAS2R33, TTC34, SLC9A3, PCDHGA11, CORT, CDC20B, NWD1, CCDC62, H3C15, CYP39A1, HEYL, STON1-GTF2A1L, CIDEC, TLR5, POU3F1, SLC25A52, PLAC8L1, ABTB3, FRMPD4, ALPG, ICAM4, ZBTB7C, TAS2R20, TSSK3, ALDH3A1,
SCEL, CR2, PGAM2, EPN3, IL20, BIRC7, NPY4R2, CYP1A1, HOXB8, MEIG1, DRC5, CCR1, POU5F1, CD7, KRT6A, BMF, GP1BA, ACAN, SLC25A27, C4B_2, MMP12, THEM5, PRRT2, TAFA5, PLCH2,
PCDH19, FABP2, STAT4, TAS2R43, CPXCR1, SP5, MAPT, B3GNT8, IL19, PECAM1, TMC1, FBXW10, S100A1, ANO9, ACSL5, TTPA, CDK15, GNMT, ANKRD55, TMEFF2, PLA2G4B, TMEM255A, TSHZ3, MYCBPAP, EXTL1,
PCSK4, SACK1A, GLTPD2, UGT1A7, MAFB, CACNA1F, CFAP97D1, CCDC160, CTAGE6, CTAGE4, SLC34A3, TM4SF19, TAS2R19, SFTPC, DPF3, LENEP, TSSK4, MRC1, SERPINI2, SERPINB3, SLC6A17, FBLN7, ST6GALNAC1, USP51, UBA7,
POLN, FDX2, AGAP1, POU2AF3, TAS2R46, COMP, LGR6, AKR1B10, TECTA, TRPA1, ADAD1, CASS4, OCA2, LMO3, CXCL3, ADAM33, CNGA3, CFHR4, UGT1A9, STEAP1B, TMEM150C, SYTL1, CNGB1, ISM1, SLC24A3,
ZNF670, CLCNKB, ALPP, IL33, H3C13, IL18R1, LRG1, H3C14, BCHE, OR2A4, MYO7A, OR51C1, CFP, XKR5, CTF1, PCDHB11, RAET1G, TNFSF11, NWD2, C4A, FAM107A, TAS2R30, ANKRD22, CRELD1, AXIN2,
CDX2, NLRP4, MYMX, ASB4, BCL6B, TEN1, BATF2, CFAP221, ANGPT2, CXCL2, AHSP, SLC16A11, YIPF7, FGD2, RHBDL3, STON1, MT3, ABCC8, KRT6B, MUC5B, CFAP61, ATP1A3

Study: PMC8544821
